Compound: NS309
Species: Homo sapiens
Database: DGIdb

Targets (4):
- KCNN1 (potassium calcium-activated channel subfamily N member 1): activator; GuideToPharmacology
- KCNN2 (potassium calcium-activated channel subfamily N member 2): activator; GuideToPharmacology
- KCNN3 (potassium calcium-activated channel subfamily N member 3): activator; GuideToPharmacology
- KCNN4 (potassium calcium-activated channel subfamily N member 4): activator; GuideToPharmacology
